Relations of Homo sapiens ZNF736 in curated interaction databases, through Pathway Commons

ZNF736 interacts with EPB41L2 (IntAct/BioGRID) [PMID 30021884].